Vagina absence of
Homo sapiens, Enrichr library Rare Diseases AutoRIF ARCHS4 Predictions

Set type: genes associated with a disease
Resource: https://amp.pharm.mssm.edu/geneshot/

Genes (200):
SRC, TNFRSF1A, HK3, SBNO2, MVP, CD274, ADORA2A, IL1RN, ADGRE2, LIMK2, DHX58, PIK3R5, SIGLEC1, ARAP1, CYBB, IFNGR2, CD68, TGOLN2, HCLS1, OGFR, CTSA, TLR8, LILRA6, EHD1, PLEKHO2,
LILRB3, LILRB2, TEP1, IL17RA, RIPK1, SPHK1, IER3, APOBR, LAMP1, SUSD6, GRN, RPS6KA1, TNIP1, CD163, TLN1, UNC93B1, CAPZB, ANXA11, STXBP2, FCGRT, SECTM1, PARP14, RNF19B, TNFRSF1B, ARHGAP27,
EFHD2, TCIRG1, NUCB1, AP5B1, TLR4, TMEM127, CCRL2, BCL3, GRAMD1A, RELB, STK40, CYTH4, TYMP, CSF1R, MOB3C, LILRB1, NFKB1, PTAFR, PACSIN2, RNF149, GNAI2, IL13RA1, HCK, C1QC, SOCS3,
NINJ1, RAB35, CEBPB, MAPKAPK2, SH3BP1, CTSB, ELF4, MMP19, MYO9B, NCF2, GBP2, TAP1, TICAM1, CASP4, SPI1, IL6R, TNFRSF14, NPL, ARHGEF11, MX2, RAB7B, TBC1D2B, CASP5, GPR84, PPM1M,
EMILIN2, FOSL2, PARP12, PPP1R18, LILRB4, LACTB, RHOG, PIK3AP1, PIM3, PLAUR, SLC43A2, IFI30, CHMP4B, ACSL1, ICAM1, ZNF710, IRAK2, CYBA, GAA, ZNFX1, ARHGEF2, NFKB2, N4BP1, LAPTM5, VASP,
PLEKHO1, NADK, CLEC4E, STAT6, CD14, DRAM1, SQOR, RAB5C, TOM1, MGAT1, PARP10, LGALS9, PFKFB3, OSCAR, AQP9, ELL, SLAMF7, HLA-E, CCR1, KHNYN, METRNL, SIGLEC9, SLC15A3, IRF1, MSC,
MAP2K3, FLVCR2, IGF2R, NOD2, CTSS, HLA-A, EHBP1L1, ZC3H12A, TLR2, LYN, ABCD1, FCER1G, LITAF, MAN2B1, MPEG1, THEMIS2, TRAF1, TRIM25, ARRB2, C3AR1, CCR5, HELZ2, PRKCD, PSAP, C5AR1,
TNFAIP2, GAK, LRP10, ITGAX, CXCL16, IL4R, AMPD3, CTSZ, SIRPA, FURIN, ISY1-RAB43, TMBIM1, CD4, STX11, TBXAS1, RAPGEF1, SOD2, LCP2, IL10RA, AOAH, CHST15, KCNQ1, TPP1, PILRA, FMNL1
